# micturition

Organism: Rattus norvegicus
Source: Gene Ontology annotations
Aspect: biological process
Evidence codes: IMP mutant phenotype; ISO sequence orthology

The regulation of body fluids process in which parasympathetic nerves stimulate the bladder wall muscle to contract and expel urine from the body.

Genes annotated directly (6):
- Kcnma1 (potassium calcium-activated channel subfamily M alpha 1): acts upstream of or within, ISO | involved in, ISO
- Psap (prosaposin): acts upstream of or within, ISO
- Ptger1 (prostaglandin E receptor 1): involved in, IMP PMID:40436485
- Ptger2 (prostaglandin E receptor 2): involved in, IMP PMID:40436485
- Scn11a (sodium voltage-gated channel alpha subunit 11): involved in, ISO
- Umod (uromodulin): acts upstream of or within, ISO

Further genes annotated to more specific terms (10):
- Pgr (progesterone receptor)
- Chrnb2 (cholinergic receptor nicotinic beta 2 subunit)
- Ptger3 (prostaglandin E receptor 3)
- Chrna3 (cholinergic receptor nicotinic alpha 3 subunit)
- Chrnb4 (cholinergic receptor nicotinic beta 4 subunit)
- Tacr1 (tachykinin receptor 1)
- Cacna1c (calcium voltage-gated channel subunit alpha1 C)
- Trpv1 (transient receptor potential cation channel, subfamily V, member 1)
- Chrna7 (cholinergic receptor nicotinic alpha 7 subunit)
- Bdkrb1 (bradykinin receptor B1)

Identifier: GO:0060073
Synonyms: urination; urine voiding
Parent terms: is a renal system process; is a excretion
Child terms with annotated genes: smooth muscle contraction involved in micturition (5); synaptic transmission involved in micturition (4); smooth muscle relaxation of the bladder outlet (2)
